decreased double-positive T cell number
Mus musculus, Mouse Genome Informatics, Mammalian Phenotype annotations of single-gene genotypes

less than the expected number of the subset of T cells found in the thymus that express both CD4 and CD8

Identifier: MP:0005092
Synonyms: decreased CD4+CD8+ T cell count; decreased CD4+CD8+ T cell numbers; decreased double positive T cell number; decreased double-positive T cell count; decreased double-positive T cell numbers; decreased double-positive T-cell numbers
Parent terms: is a abnormal double-positive T cell morphology; is a decreased T cell number

Genes whose perturbation gives this phenotype (110):
- Cxcr4 (C-X-C motif chemokine receptor 4): Cxcr4<tm1Tng>/Cxcr4<tm1Tng> PMID:12707343
- Sgpl1 (sphingosine phosphate lyase 1): Sgpl1<Gt(OST58278)Lex>/Sgpl1<Gt(OST58278)Lex> PMID:19119317
- Lck (lck proto-oncogene, Src family tyrosine kinase): Lck<tm1Mak>/Lck<tm1Mak> PMID:10072519
- Tcf7 (transcription factor 7, T cell specific): Tcf7<tm2Cle>/Tcf7<tm2Cle> PMID:7870176; Tcf7<tm1Cle>/Tcf7<tm1Cle> PMID:7870176
- Spi1 (Spi-1 proto-oncogene): Spi1<tm1Ram>/Spi1<tm1Ram> PMID:8896458
- Pole3 (polymerase (DNA directed), epsilon 3 (p17 subunit)): Pole3<em3Tbo>/Pole3<em3Tbo> PMID:32553171
- Copa (coatomer protein complex subunit alpha): Copa<tm1.1Shum>/Copa<+> PMID:32198142
- Bcl2l11 (BCL2 like 11): Bcl2l11<tm1.1Ast>/Bcl2l11<tm1.1Ast> PMID:10576740
- Ccr9 (C-C motif chemokine receptor 9): Ccr9<tm1.1Mal>/Ccr9<tm1.1Mal> PMID:11675330
- Fos (Fos proto-oncogene, AP-1 transcription factor subunit): Fos<tm1Wag>/Fos<tm1Wag> PMID:1465144
- Nfkb2 (nuclear factor of kappa light polypeptide gene enhancer in B cells 2, p49/p100): Nfkb2<tm1Brv>/Nfkb2<tm1Brv> PMID:9314550
- Cux1 (cut-like homeobox 1): Cux1<tm1Rhsc>/Cux1<tm1Rhsc> PMID:11739170
- Rhoh (ras homolog family member H): Rhoh<tm1Daw>/Rhoh<tm1Daw> PMID:17028588; Rhoh<tm1Brak>/Rhoh<tm1Brak> PMID:17119112
- Col10a1 (collagen, type X, alpha 1): Col10a1<tm1Bhr>/Col10a1<tm1Bhr> PMID:10811836
- Cd5 (CD5 antigen): Cd5<tm1.1Chra>/Cd5<tm1.1Chra> PMID:22904299
- Asah1 (N-acylsphingosine amidohydrolase 1): Asah1<tm1.2Geno>/Asah1<tm1.2Geno> PMID:29908121
- Il2rg (interleukin 2 receptor, gamma chain): Il2rg<tm1Wjl>/Y PMID:7697543
- Il6st (interleukin 6 signal transducer): Il6st<tm1Thir>/Il6st<tm1Thir> PMID:12370259
- Pax1 (paired box 1): Pax1<un-i>/Pax1<un-i> PMID:16093716
- Bcl2 (B cell leukemia/lymphoma 2): Bcl2<tm1Sjk>/Bcl2<tm1Sjk> PMID:8402909
- Cbfb (core binding factor beta): Cbfb<tm2.1Spe>/Cbfb<tm2.1Spe> PMID:16940420; Cbfb<tm1Spe>/Cbfb<tm2.1Spe> PMID:16940420
- Dclre1c (DNA cross-link repair 1C): Dclre1c<tm1Jsek>/Dclre1c<tm1Jsek> PMID:19349461; Dclre1c<tm1Fwa>/Dclre1c<tm1Fwa> PMID:19349461; Dclre1c<tm2.2Jpdv>/Dclre1c<tm2.2Jpdv> PMID:19692705; 1 more
- Ptcra (pre T cell antigen receptor alpha): Ptcra<tm1.1Shoy>/Ptcra<tm1.1Shoy> PMID:21030681; Ptcra<tm1(icre)Hjf>/Ptcra<tm1(icre)Hjf> PMID:23509324
- Htra2 (HtrA serine peptidase 2): Htra2<mnd2>/Htra2<mnd2> PMID:18288109
- Psme3 (proteaseome (prosome, macropain) activator subunit 3 (PA28 gamma, Ki)): Psme3<tm1Jjm>/Psme3<tm1Jjm> PMID:15004203
- Hivep3 (human immunodeficiency virus type I enhancer binding protein 3): Hivep3<tm1Lcw>/Hivep3<tm1Lcw> PMID:12378523
- Bhlhe40 (basic helix-loop-helix family, member e40): Bhlhe40<tm1Tan>/Bhlhe40<tm1Tan> PMID:11668339
- Cd40lg (CD40 ligand): Cd40lg<tm1Flv>/Cd40lg<tm1Flv> PMID:7882172
- Ewsr1 (Ewing sarcoma breakpoint region 1): Ewsr1<tm1Sblee>/Ewsr1<tm1Sblee> PMID:17415412
- Rnf8 (ring finger protein 8): Rnf8<Gt(RRR260)Byg>/Rnf8<Gt(RRR260)Byg> PMID:20385750; Rnf8<Gt(AS0574)Wtsi>/Rnf8<Gt(AS0574)Wtsi> PMID:20385750
- Twsg1 (twisted gastrulation BMP signaling modulator 1): Twsg1<tm1Nosa>/Twsg1<tm1Nosa> PMID:12665593
- Lcp2 (lymphocyte cytosolic protein 2): Lcp2<tm5(Lat/Lcp2)Gak>/Lcp2<tm5(Lat/Lcp2)Gak> PMID:19380761
- Vav1 (vav guanine nucleotide exchange factor 1): Vav1<tm1Tyb>/Vav1<tm1Tyb> PMID:9354466; Vav1<tm2Bbd>/Vav1<tm2Bbd> PMID:19009524; Vav1<tm1Tyb>/Vav1<tm1Tyb> PMID:20009105
- Dck (deoxycytidine kinase): Dck<tm1.1Radu>/Dck<tm1.1Radu> PMID:20080663
- Cd4 (CD4 antigen): Cd4<tm1Jrp>/Cd4<tm1Jrp> PMID:9551897
- Tle4 (transducin-like enhancer of split 4): Tle4<tm1.2Dasw>/Tle4<tm1.2Dasw> PMID:25153823
- Mtor (mechanistic target of rapamycin kinase): Mtor<tm1Lgm>/Mtor<tm1Lgm> PMID:21079150
- Dnmt3b (DNA methyltransferase 3B): Dnmt3b<tm1Enl>/Dnmt3b<tm7Enl> PMID:16501171
- Dsg3 (desmoglein 3): Dsg3<sqk>/Dsg3<sqk> PMID:25542773
- Ccnd3 (cyclin D3): Ccnd3<tm1Pisc>/Ccnd3<tm1Pisc> PMID:14706337; Ccnd3<tm1.1(Ccnd2)Iaai>/Ccnd3<tm1.1(Ccnd2)Iaai> PMID:23079656
- Was (Wiskott-Aldrich syndrome): Was<tm1Kas>/Was<tm1Kas> PMID:10544204
- Aff1 (AF4/FMR2 family, member 1): Aff1<tm1Cim>/Aff1<tm1Cim> PMID:10887138
- Rorc (RAR-related orphan receptor gamma): Rorc<tm2Litt>/Rorc<tm2Litt> PMID:14691482; Rorc<tm1Litt>/Rorc<tm1Litt> PMID:28846085; Rorc<tm1Amj>/Rorc<tm1Amj> PMID:10963675
- Lig4 (ligase IV, DNA, ATP-dependent): Lig4<tm2.1Fwa>/Lig4<tm2.1Fwa> PMID:20133615
- Cdk6 (cyclin dependent kinase 6): Cdk6<tm1Phin>/Cdk6<tm1Phin> PMID:19155308; Cdk6<tm1Phin>/Cdk6<tm1Phin> PMID:21508411; Cdk6<tm2.1Phin>/Cdk6<tm2.1Phin> PMID:21508411; 1 more
- Foxn1 (forkhead box N1): Foxn1<tm1Nrm>/Foxn1<tm1Nrm> PMID:14528302
- Pla2g6 (phospholipase A2, group VI): Pla2g6<m1Sein>/Pla2g6<m1Sein> PMID:19893029
- Tpp2 (tripeptidyl peptidase II): Tpp2<tm1.1Gnie>/Tpp2<tm1.1Gnie> PMID:18362329
- Zbtb1 (zinc finger and BTB domain containing 1): Zbtb1<m1Btlr>/Zbtb1<m1Btlr> PMID:22201126
- Msi2 (musashi RNA-binding protein 2): Msi2<Gt(E035H03)Wrst>/Msi2<Gt(E035H03)Wrst> PMID:21613258
- Tcf3 (transcription factor 3): Tcf3<tm1Zhu>/Tcf3<tm1Zhu> PMID:18384878
- Ctsd (cathepsin D): Ctsd<tm1Cptr>/Ctsd<tm1Cptr> PMID:7641679
- Lrrc8a (leucine rich repeat containing 8A VRAC subunit A): Lrrc8a<tm1.1Geha>/Lrrc8a<tm1.1Geha> PMID:24752297
- Traf3 (TNF receptor-associated factor 3): Traf3<tm1Bal>/Traf3<tm1Bal> PMID:8934568
- E2f4 (E2F transcription factor 4): E2f4<tm1Jrn>/E2f4<tm1Jrn> PMID:10983977
- E2f1 (E2F transcription factor 1): E2f1<tm1Meg>/E2f1<tm1Meg> PMID:15470032
- Hax1 (HCLS1 associated X-1): Hax1<tm1Jni>/Hax1<tm1Jni> PMID:18288109; Hax1<tm1.1Gach>/Hax1<tm1.1Gach> PMID:20865787
- Mdm2 (MDM2 proto-oncogene): Mdm2<tm1Bay>/Mdm2<tm1Mep> PMID:12509446
- Sash3 (SAM and SH3 domain containing 3): Sash3<tm1Hlz>/Sash3<tm1Hlz> PMID:16227612
- Pdia6 (protein disulfide isomerase associated 6): Pdia6<em1Btlr>/Pdia6<m1Btlr> PMID:31985756
- Sirt6 (sirtuin 6): Sirt6<tm1Fwa>/Sirt6<tm1Fwa> PMID:16439206
- Tcrb (T cell receptor beta chain): Tcrb<tm1Mom>/Tcrb<tm1Mom> PMID:1359428
- Rag2 (recombination activating gene 2): Rag2<tm1Fwa>/Rag2<tm1Fwa> PMID:1547487; Rag2<tm1Tgi>/Rag2<tm1Tgi> PMID:12618483; Rag2<tm1Avla>/Rag2<tm1Avla> PMID:17476358
- Lat (linker for activation of T cells): Lat<tm1.1Mal>/Lat<tm1.1Mal> PMID:12065839; Lat<tm1.1Lov>/Lat<tm1.1Lov> PMID:12065840; Lat<tm2.1Mal>/Lat<tm2.1Mal> PMID:12970761; 2 more
- Tdp2 (tyrosyl-DNA phosphodiesterase 2): Tdp2<tm1.1Huy>/Tdp2<tm1.1Huy> PMID:23505375
- Il2rb (interleukin 2 receptor, beta chain): Il2rb<tm1Mak>/Il2rb<tm1Mak> PMID:7770771
- Kitl (kit ligand): Kitl<tm3.1Pbes>/Kitl<tm3.1Pbes> PMID:19874813
- Ikzf1 (IKAROS family zinc finger 1): Ikzf1<tm1.1(Pax5)Mbu>/Ikzf1<+> PMID:16968900; Ikzf1<plstc>/Ikzf1<+> PMID:12871645; Ikzf1<tm2Kge>/Ikzf1<tm2Kge> PMID:8986714; 1 more
- Cd3e (CD3 antigen, epsilon polypeptide): Cd3e<tm1Lov>/Cd3e<tm1Lov> PMID:9843989; Cd3e<tm1.1Lov>/Cd3e<tm1.1Lov> PMID:9843989; Cd3e<tm1Cpt>/Cd3e<tm1Cpt> PMID:9885898
- Lama2 (laminin, alpha 2): Lama2<tm1Stk>/Lama2<tm1Stk> PMID:10792494
- Cd247 (CD247 antigen): Cd247<tm1Lov>/Cd247<tm1Lov> PMID:7688481; Cd247<tm1Mhu>/Cd247<tm1Mhu> PMID:8223495; Cd247<tm1Tks>/Cd247<tm1Tks> PMID:8223445; 2 more
- Il2 (interleukin 2): Il2<tm1Hor>/Il2<tm1Hor> PMID:8977180
- Slc39a3 (solute carrier family 39 (zinc transporter), member 3): Slc39a3<tm1Gka>/Slc39a3<tm1Gka> PMID:15964816
- Nlk (nemo like kinase): Nlk<tm1Tbo>/Nlk<tm1Tbo> PMID:11745377
- Stk17b (serine/threonine kinase 17b (apoptosis-inducing)): Stk17b<tm1Hed>/Stk17b<tm1Hed> PMID:15589167
- Igh (immunoglobulin heavy chain complex): Igh<tm1(PAX5)Mbu>/Igh<tm1(PAX5)Mbu> PMID:16968900; Igh<tm1(PAX5)Mbu>/Igh<+> PMID:16968900
- St14 (suppression of tumorigenicity 14 (colon carcinoma)): St14<tm1Bug>/St14<tm1Bug> PMID:12032844
- Tcra (T cell receptor alpha chain): Tcra<Ln3Jae>/Tcra<+> PMID:17617584
- Bcl11b (B cell leukemia/lymphoma 11B): Bcl11b<tm1Jpk>/Bcl11b<tm1Jpk> PMID:12717433
- Parl (presenilin associated, rhomboid-like): Parl<tm1.1Bdes>/Parl<tm1.1Bdes> PMID:16839884
- Ptprc (protein tyrosine phosphatase receptor type C): Ptprc<tm1Holm>/Ptprc<tm1Holm> PMID:8666928; Ptprc<tm1Tyb>/Ptprc<tm1Tyb> PMID:10508267; Ptprc<loc>/Ptprc<loc>; 2 more
- Nfatc1 (nuclear factor of activated T cells, cytoplasmic, calcineurin dependent 1): Nfatc1<tm1Glm>/Nfatc1<tm2Glm> PMID:9462518
- Bcl10 (B cell leukemia/lymphoma 10): Bcl10<tm1Mak>/Bcl10<tm1Mak> PMID:11163238
- Prkdc (protein kinase, DNA activated, catalytic polypeptide): Prkdc<tm1Fwa>/Prkdc<tm1Fwa> PMID:9768756; Prkdc<tm1.1Bpcc>/Prkdc<tm1.1Bpcc> PMID:21482716
- Ptpn2 (protein tyrosine phosphatase, non-receptor type 2): Ptpn2<tm1Mtr>/Ptpn2<tm1Mtr> PMID:9271584; Ptpn2<tm1Mtr>/Ptpn2<tm1Mtr> PMID:22590589; Ptpn2<tm2.1Ttig>/Ptpn2<tm2.1Ttig> PMID:22590589
- Zeb1 (zinc finger E-box binding homeobox 1): Zeb1<tm1Yhi>/Zeb1<tm1Yhi> PMID:9126927; Zeb1<m1Btlr>/Zeb1<m1Btlr> PMID:22761313
- Cacnb4 (calcium channel, voltage-dependent, beta 4 subunit): Cacnb4<lh>/Cacnb4<lh> PMID:17028169
- Rag1 (recombination activating 1): Rag1<tm1Jsek>/Rag1<tm1Jsek> PMID:19126872; Rag1<tm1Jsek>/Rag1<+> PMID:19126872
- Foxp3 (forkhead box P3): Foxp3<tm1.1Ayr>/Foxp3<tm1.1Ayr> PMID:17353370
- Il7r (interleukin 7 receptor): Il7r<tm1Iku>/Il7r<tm1Iku> PMID:8692964; Il7r<tm1Imx>/Il7r<tm1Imx> PMID:17325202
- Ncaph2 (non-SMC condensin II complex, subunit H2): Ncaph2<nes>/Ncaph2<nes> PMID:17640884
- Kmt2e (lysine (K)-specific methyltransferase 2E): Kmt2e<tm1.1Hjf>/Kmt2e<tm1.1Hjf> PMID:18952892
- Nfkbia (nuclear factor of kappa light polypeptide gene enhancer in B cells inhibitor, alpha): Nfkbia<tm1Bal>/Nfkbia<tm1Bal> PMID:7590249
- Pnp (purine-nucleoside phosphorylase): Pnp<f>/Pnp<f> PMID:9122228; Pnp<g>/Pnp<g> PMID:9122228; Pnp<tm1Cmr>/Pnp<tm1Cmr> PMID:10859343
- Cd79a (CD79A antigen (immunoglobulin-associated alpha)): Cd79a<tm2Pld>/Cd79a<tm2Pld> PMID:12097390
- Polg (polymerase (DNA directed), gamma): Polg<tm1Prol>/Polg<tm1Prol> PMID:19734452
- Phf20 (PHD finger protein 20): Phf20<Gt(XN131)Byg>/Phf20<Gt(XN131)Byg> PMID:22072714
- Tcra-J (T cell receptor alpha, joining region): Tcra-J<tm1Slek>/Tcra-J<tm1Slek> PMID:16186502
- Ruvbl2 (RuvB-like AAA ATPase 2): Ruvbl2<M1Btlr>/Ruvbl2<+> PMID:22761313
- Ctla4 (cytotoxic T-lymphocyte-associated protein 4): Ctla4<tm1All>/Ctla4<tm1All> PMID:9256476; Ctla4<tm1Shr>/Ctla4<tm1Shr> PMID:7584144
- Atm (ataxia telangiectasia mutated): Atm<tm1Awb>/Atm<tm1Awb> PMID:8689683
- Rela (Rela proto-oncogene, NFKB subunit): Rela<tm1Yuo>/Rela<tm1Yuo> PMID:9120401
- Tcf12 (transcription factor 12): Tcf12<tm2Zhu>/Tcf12<tm2Zhu> PMID:10958665; Tcf12<tm1Zhu>/Tcf12<tm1Zhu> PMID:18384878
- Mirc14: Mirc14<tm1.2Czc>/Mirc14<tm1.2Czc> PMID:22916024; Mirc14<tm1.1Ankr>/Mirc14<tm1.1Ankr> PMID:23589855; Mirc14<tm1.2Flv>/Mirc14<tm1.2Flv> PMID:23623381
- Arid5b (AT-rich interaction domain 5B): Arid5b<tm1Pjh>/Arid5b<tm1Pjh> PMID:11483573
- Dnajc11 (DnaJ heat shock protein family (Hsp40) member C11): Dnajc11<spc>/Dnajc11<spc> PMID:25111180
- Nckap1l (NCK associated protein 1 like): Nckap1l<m1Iri>/Nckap1l<m1Iri> PMID:19015308
- Bmi1 (Bmi1 proto-oncogene, polycomb ring finger): Bmi1<tm1Brn>/Bmi1<tm1Brn> PMID:18366140
- Traf2 (TNF receptor-associated factor 2): Traf2<tm1Mak>/Traf2<tm1Mak> PMID:9390694
- Prkch (protein kinase C, eta): Prkch<tm1.2Gasc>/Prkch<tm1.2Gasc> PMID:22155788
